GO term: phosphatidylinositol 5-phosphate metabolic process
Species: Rattus norvegicus
Database: Gene Ontology annotations
Description: The chemical reactions and pathways involving phosphatidylinositol 5-phosphate.
Identifier: GO:1904562
Synonyms: phosphatidylinositol 5-phosphate metabolism
Parent terms: is a glycerophospholipid metabolic process
Aspect: biological process
Evidence codes: ISO sequence orthology

Genes annotated directly (2):
- Mtmr3 (myotubularin related protein 3): involved in, ISO
- Pikfyve (phosphoinositide kinase, FYVE-type zinc finger containing): involved in, ISO
